# glomerular epithelial cell development

Organism: Homo sapiens
Source: Harmonizome dataset GO Biological Process Annotations 2025
Set type: biological process
Association: gene-biological process associations from curated gene annotations
Measurement: association by literature curation

The process whose specific outcome is the progression of a glomerular epithelial cell over time, from its formation to the mature structure. Glomerular epithelial cells are specialized epithelial cells that form part of the glomerulus; there are two types, glomerular parietal epithelial cells and glomerular visceral epithelial cells. (Gene Ontology, GO_0072310)

Genes (7):
FOXJ1, IQGAP1, JAG1, MAGI2, MYO1E, NPHS1, PODXL

Link: http://amigo.geneontology.org/amigo/term/GO:0072310
